1-phosphatidylinositol-3-phosphate 4-kinase activity
Candidozyma auris, Gene Ontology annotations

Catalysis of the reaction: a 1-phosphatidyl-1D-myo-inositol 3-phosphate + ATP = a 1-phosphatidyl-1D-myo-inositol 3,4-bisphosphate + ADP + H+.

Identifier: GO:0052811
Synonyms: phosphatidylinositol 3-phosphate 4-kinase activity
Parent terms: is a phosphatidylinositol kinase activity
Aspect: molecular function
Evidence codes: IEA electronic annotation

Genes annotated directly (1):
- B9J08_002358: enables, IEA
